Organism: Homo sapiens
Source: miEAA, GO Annotations indirect mature

microRNAs (10):
- hsa-miR-101-3p
- hsa-miR-106b-5p
- hsa-miR-124-3p
- hsa-miR-128-3p
- hsa-miR-142-3p
- hsa-miR-155-5p
- hsa-miR-32-5p
- hsa-miR-335-5p
- hsa-miR-376a-3p
- hsa-miR-381-5p

microRNA set: structural constituent of postsynaptic intermediate filament cytoskeleton (GO:0099184)
